Pancreatic Insufficiency
Homo sapiens, Harmonizome dataset DisGeNET Gene-Disease Associations

Link: https://www.disgenet.org/browser/0/1/0/C0030293
Set type: disease
Association: gene-disease associations curated from genetic association studies
Measurement: genetic association by data aggregation from genome-wide association and other genetic association studies

Genes (20):
ADRB2, ALB, CCL21, CEL, CELA1, CELA3A, CELA3B, CFTR, GSTP1, HSD17B6, KCNIP4, MLN, MUC16, OGG1, REG1A, SCT, SLC9A6, SPINK1, TXNRD1, XRCC1
